paranodal junction (GO:0033010)
Homo sapiens, miEAA, GO Annotations indirect mature

microRNAs (2):
- hsa-miR-21-5p
- hsa-miR-7-5p
